# axonal transport

Organism: Drosophila melanogaster
Source: Gene Ontology annotations
Aspect: biological process
Evidence codes: IMP mutant phenotype

The directed movement of organelles or molecules along microtubules in axons.

Genes annotated directly (6):
- Arl8 (ADP ribosylation factor-like 8): involved in, IMP PMID:30115618
- ATP6AP2 (ATPase H+ transporting accessory protein 2): involved in, IMP PMID:26376863
- bdl (borderless): involved in, IMP PMID:31235647
- Lis-1 (Lissencephaly-1): involved in, IMP PMID:11056531
- pk (prickle): involved in, IMP PMID:25024231
- unc-104 (uncoordinated-104): involved in, IMP PMID:31235647

Further genes annotated to more specific terms (24):
Aplip1, Arp1, Arp10, Blos3, CG42837, CG8004, DCTN1-p150, DCTN2-p50, DCTN5-p25, Dhc62B, Dhc64C, Dlc90F, fh, g, Kap3, Khc, Klp64D, Klp68D, Liprin-alpha, Marf, milt, Miro, Rab1, Sec5

Identifier: GO:0098930
Synonyms: axon cargo transport; axoplasmic transport
Parent terms: is a axo-dendritic transport
Child terms with annotated genes: anterograde axonal transport (14); retrograde axonal transport (12); axonal transport of mitochondrion (11)
